Gene list: GOCC_PLASMA_MEMBRANE_PROTEIN_COMPLEX
Species: Mus musculus
Database: MSigDB 2026.2.Mm, GO cellular component
Description: plasma membrane protein complex
Exact source: GO:0098797

Members (654):
Sntg2, Sgcg, Nrn1, Kcng3, Nalf1, Gjb1, H2-Ab1, Vcam1, Scn3a, Ret, Cd6, Trbc2, Grb2, Atp1b2, Gjb2, Calm2, Csf2ra, Lin7b, Chrnd, Gp1ba, Cdh8, Sacm1l, Mpdz, Eps8, Gja10,
Kcnk2, Gjc3, Kcna3, Gja8, Tgfb3, Hcn3, H2-Aa, Itgb1, Cacna1c, Traf3, Gnb2, Psen2, Ctnnb1, Scn9a, H2-M3, Gja3, Acvr1c, Itgax, Tbc1d5, Hcn2, Col25a1, Itga4, Tgfbr3, Ap2b1, Cacng5,
Ap2a1, C7, Itgb2, Itga7, Cdh18, Ap2a2, Catsper3, Gng11, Tmem249, Tnfrsf14, Kcnv2, Skap1, Sgce, Ighm, Ncstn, Catsperz, Tmem262, Gna13, H2-D1, Tlr1, Jup, Gpr88, Vwc2, Cntnap2, Dlg3,
Il22ra1, Tnk2, Itga2, Dmd, Stx1a, Tas1r3, Grin2d, Atp4b, Gna15, Utrn, Scn8a, Il6ra, Slco6c1, Birc2, Cacnb4, Il20ra, Kcnj5, C6, Shc1, Catsperg2, Abcb7, Htr3a, Kcne1, Wnt3a, Slc6a3,
Hcn1, Gjb5, H2-M2, Kcng1, Irs1, Sntb1, Cdh9, Stxbp5, Catsper2, Eps15, Vinac1, Duoxa2, Synj1, Diablo, Grin1, Cacna2d3, Gnao1, Cdh3, Sgca, Pgm5, Kcnc3, Kcnab3, Hc, Dlg2, Cd74,
Lrrc26, Jak2, Acvr1b, Crb2, Noxa1, Gng3, Gng7, Cacng4, Gjc2, Gnb4, Il2, Fas, Kcnj6, Tas1r2, Gng8, Evc, Catsper1, Unc80, Plp1, Catspere1, Kcnq3, Kcnb1, Kcne5, Ceacam1, Tgfb1,
Kcng2, Cacna1e, Ramp1, Cxcr1, S100a10, Il13ra1, H2-DMb1, Rarres2, Grid2, Sntg1, Scn3b, Lime1, Gjb6, Gnb3, Col13a1, Cd3d, Catsper4, Cltb, Fcgr4, Cacna1s, Cnih2, Scn7a, Catsperd, Cd40, Drd2,
Fxyd4, Itgam, Ighd, Gna14, Il12a, B2m, Olfm3, Gje1, Gnai2, Apbb1ip, Gnaq, Hspa2, Atp1a2, Itgb3, Kcnj11, Il12b, Itga6, Scn10a, Calm1, Cyba, Snta1, Aph1b, Nox1, Cacng3, Il1r1,
Cxcr2, Itga5, Drp2, Grik4, Grin2b, Tlr6, Kcne2, Chrna2, Acvr1, Cdh15, Trbc1, Itgb2l, Chrnb2, Chrna6, Nalcn, Chuk, Kcnj9, Atp1a3, Evc2, Lyn, Atp6v0d2, Gja6, Cdh7, Gnb5, Cdh12,
Cacng1, Ms4a2, Hfe, Il23a, Grid1, Cacna1h, Abhd6, Cacng6, Duoxa1, Kcnmb4, Gnb1, Kcnc2, H2-Q1, Catsperb, Sntb2, Cdh1, Atp1b1, Anxa2, Unc79, Il2rg, Gngt2, Snap25, Kcnh2, Neo1, Kcnh5,
Dag1, Cdh17, Il2ra, Kcnc4, Kcns2, Ncf4, Gja5, Kcnj2, Fzd8, Kcnq4, H2-Eb1, H2-Ob, Chrnb4, Scn4b, Zap70, Dlg4, Syk, Catsperg1, Kcns1, Il1rap, Kcnip3, Mpp7, Efcab9, Fxyd2, Itgae,
Casp3, Shisa6, C8g, Shisa9, Ramp2, Grik5, Porcn, Duox2, Cacna1g, Gjd3, Il6, Cacna1a, Drd1, Fadd, Kcna10, Gjb3, Gria3, Coro1c, Gjc1, Stac3, Lin7a, Kcnd1, Amigo1, Gp9, Lrrc52,
Il1r2, Itga3, Il20, Insrr, Olfm2, H2-Q10, Kcnq5, Cybb, Grin3b, Slc5a3, Gabbr2, Glra1, Cmklr2, Dlg1, Shisa8, Chrnb1, Dab2, Ptpn6, Itgb5, Kcnip2, Kcnf1, Scn4a, Erbb3, Calm3, Bmp2,
Pdgfa, Apc, Lrrc55, Htr3b, Olfm1, Grik1, Chrne, Traf2, Picalm, Gjd2, Cacna1d, Ahnak, Flot1, Gp1bb, Htra2, Gp5, Kcna5, Csf2, Kcna4, Lifr, Il12rb2, Abcc8, Acvr2a, Gnaz, Igkc,
Atp1a4, Kcnj8, Gngt1, Gabbr1, H2-Q4, Tyk2, Abcb10, Il1b, Ifnl3, Itga1, Aph1a, Ramp3, Gria1, Apc2, C8a, H2-Oa, Gng5c, Kcnab2, Sdcbp, Atp1a1, Pdgfra, Dchs1, Adam8, Trat1, Grik3,
Itga9, Pde4b, Fech, Ap2m1, Il12rb1, Kcnh1, Ikbkb, Kcnq2, Cd79a, Tfr2, Gjd4, Itgal, Fxyd1, Dtna, Chrna7, Cdh6, Scn11a, Il20rb, H2-Q2, Kcnmb3, Abcg5, Gng2, Gnai1, Iqce, Kcna6,
Ins2, C8b, H2-Q6, Grik2, Kcnv1, Ctnna1, Il4, Cav1, Lrp6, Calcrl, Btla, Gria2, Lrrc38, Chrna4, Sumo1, H2-DMb2, Cacng8, Lilra6, Ston2, Gjb4, Cacna1f, Traf6, Kcnma1, Rac2, Kcng4,
Trbv19, Ptk2b, Cdh11, Kcns3, Chrnb3, Khdrbs1, Alcam, Kcnmb1, Psenen, Kcnip4, Duox1, Chrng, Il18r1, Cnih3, Cd79b, Fkbp1a, Cntfr, Il13, Scn1a, Crb3, Ins1, Trav18, Tgfbr2, C2cd6, Cacng2,
Hjv, Aph1c, Chrna3, Scn2a, Gpr156, Sorbs1, Iglc1, Ap2s1, Itga8, Glra3, Gnas, Cdh2, Vwc2l, Cacna2d1, Crb1, Kcnab1, Cdh5, Slc6a6, Emilin1, Adcy3, Gng5, Tlr2, H2-DMa, Pmp22, Cpt1c,
Chrna10, Ston1, H2-M10.1, Ceacam2, Ryr2, Noxo1, Atp1b3, Itgb8, Ncf2, Glrb, H2-K1, AI182371, Cdh20, Inha, Calcr, Nox4, Kcnk1, Pira2, H2-Q7, Gng12, Cd3g, Gnal, Grin3a, Prkca, Il27ra,
Gna12, Ackr1, Sgcz, Cltc, Cachd1, Gnat1, Igf1r, Scn2b, Cdh19, Cflar, Cacnb3, Cav3, Gng13, Acvrl1, Chrna1, Btbd8, Tgfbr1, Il18rap, Pira13, Acvr2b, Tmed10, Il6st, Itga2b, Sgcb, Gria4,
Cacna2d4, Cdh23, Ticam2, Clta, Itgav, Cacnb2, H2-T23, Sspn, Snap91, Rnf31, Itga10, Cdh4, Gfra1, Kcne3, Cd247, Kcnj3, Kcnd3, Patj, Slc18a3, Scn5a, Itgb7, Gng4, Col17a1, Kcnd2, Catspere2,
Ncf1, Sgcd, Gnat3, Ifnlr1, Flot2, Cbl, H2-Eb2, Il2rb, Tfrc, Krt8, Gja4, Gna11, C9, H2-M10.4, Csf2rb2, Il18, H2-Ea, Ctnna2, Grin2a, Erbb2, Psen1, Fcer1g, Itga11, Cdh24, Slc7a5,
Csf2rb, Rac1, Cacnb1, Kcnip1, Col23a1, Flna, Itgb4, Chrna9, Sgip1, Hmgb1, Igf1, Scn1b, Grin2c, Cdhr18, Kcnmb2, Insr, Eps15l1, Cacna2d2, Gja1, Itgbl1, Kcnc1, Ighe, Casp8, Nox3, Dpp10,
Cav2, Nherf1, Hcn4, Chrna5, Atp6v0d1, Kcnb2, Pde4d, Lrrtm4, Wnt9b, Cdh10, Lin7c, Cttn, Cacng7, Vamp2, Itgb6, Abcc9, Cacna1b, Itgad, Grm1, Efcab7, Osmr, Cdh13, Ctnnd1, Tspan32, Ripk1,
Cdh22, Gnai3, H2-M10.2, Pirb, Gng14, Krt19, Cacna1i, Traf5, Kcna2, Abcg8, Akap9, Kcna1, Ifnl2, Ryr1, Il4ra, Slc3a2, Gnat2, Kcnq1, Kcna7, Il23r, Pira12, Atp1b4, Dpp6, Abhd12, Cd3e,
Gng10, Trf, Cdh26, Kcne4
